Organism: Homo sapiens
Source: HumanCyc, ConsensusPathDB

Genes (5):
- PADI1 (peptidyl arginine deiminase 1)
- PADI2 (peptidyl arginine deiminase 2)
- PADI3 (peptidyl arginine deiminase 3)
- PADI4 (peptidyl arginine deiminase 4)
- PADI6 (peptidyl arginine deiminase 6)

Pathway: protein citrullination
